# regulation of mitochondrial mRNA stability

Organism: Candida tropicalis MYA-3404
Source: Gene Ontology annotations
Aspect: biological process
Evidence codes: IEA electronic annotation

Any process that modulates the propensity of mitochondrial mRNA molecules to degradation. Includes processes that both stabilize and destabilize mitochondrial mRNAs.

Genes annotated directly (1):
- PUF3 (mRNA-binding protein): acts upstream of or within, IEA

Identifier: GO:0044528
Parent terms: is a regulation of mRNA stability
